Organism: Homo sapiens
Source: Enrichr library Rare Diseases AutoRIF ARCHS4 Predictions
Set type: genes associated with a disease
Resource: https://amp.pharm.mssm.edu/geneshot/

Genes (200):
ADIRF, ACVRL1, NUCB1, COPE, RAPGEF3, ACADS, PTPRB, MMRN2, NOXA1, TOLLIP, KMO, CFL1, GET4, CCL3L3, BCAP31, UBA7, MGLL, CCL3L1, GRAMD1A, ITGA9, GMFG, PECAM1, TRIP10, AC012314.6, TOM1,
LAMTOR1, FGD5, ETS2, NHERF2, BAALC, ARL6IP4, SULT2A1, CSRNP1, GPX1, SERPINB2, NIPAL4, SPINK2, NPR3, SCAND1, BCL6B, SLC66A2, SHFL, NINJ1, LGALS9, CBR1, ARMH1, IL15RA, CDH5, NAPA, NDRG2,
ADGRL4, TRADD, APLN, MRPL41, ARF5, SMIM24, ADORA2A, EMP1, STING1, PPL, GPX4, VPS51, MCAM, SCRN2, SOCS3, AC255361.1, PLXND1, TICAM1, IL10, TNIP1, FLT4, VAMP8, SPNS2, EGFL7, MUC21,
NAPRT, TALDO1, SCAMP2, SOX18, NOTCH1, SPRR3, IER3, TSC22D4, AC012314.3, SCARF1, IL1RN, LAGE3, INKA1, ZC3H12A, PML, PFKFB3, TEX264, FPGS, BCL3, FCGRT, EHD1, PSMB10, CD93, TSPO, AC012314.5,
ACADVL, IL27, AFAP1L1, MMP19, SIL1, DOCK6, KRT78, SH3TC1, PBXIP1, ICAM2, BST2, AC012314.1, TRAF1, COMT, ADA, BBLN, SQOR, DPP7, CAT, ECSCR, NOS3, RALGDS, RASIP1, AURKAIP1, MFNG,
GSN, ADHFE1, ARPC1B, MPG, AC012314.4, GPR108, TMEM205, GSTK1, POLD4, ECH1, PPP1CA, AC012314.2, FAM30B, TAPBPL, DHX58, SPSB1, CCL3, DHRS4, CD9, DUS3L, CD74, CD40, AGPAT2, MUC22, MOB2,
MAP3K11, AIF1, TIE1, GUK1, ESAM, CLTB, PDGFB, PNRC1, LMAN2, DLL4, CRNN, INF2, STAT5A, ARHGEF15, NOTCH4, CLEC14A, NDUFV1, CXCL3, RAB1B, ARHGDIB, LAIR1, GJA4, ROBO4, OASL, ALDH2,
COMMD7, SERPINB6, SLC25A18, SMIM3, GNA15, SOCS1, IL1B, CRYL1, ERG, CST3, MRPL54, CARD19, MUC7, TMBIM1, ITM2C, PRSS57, ICAM1, ABHD14B, PIM3, FAM30C, RNH1, CFAP73, EPHX1, MLC1, PCDH12

Set: Mondor's disease
